Organism: Homo sapiens
Source: Enrichr library Rummagene signatures
Set type: gene sets mined from supplementary tables of open-access papers
Resource: https://rummagene.com/

Labelled down (292):
AADAT, ABCC5, ABCD2, ABRAXAS2, ACAT1, ADAMTS12, AFMID, AGPAT3, AGPS, AGXT2, ALDH1L2, ALDH6A1, ALDH7A1, ALDH8A1, AMPD2, AMT, AOX1, AS3MT, ATN1, ATP10A, ATP1A1, ATP5F1C, ATP5PB, ATP6V1B2, ATPAF2,
AUH, AUP1, BCKDHA, BGN, BHMT2, C2CD5, CALB2, CASTOR1, CAVIN4, CBR3, CBS, CCDC127, CDHR3, CDO1, CEP152, CERT1, CHKA, CIZ1, CKMT2, CLIC6, CLRN2, CNNM4, COL4A1, COL7A1, COLEC11,
COMTD1, COQ6, CRABP2, CRLS1, CTDSPL, CTH, CYC1, CYP4V2, CYP7A1, DBP, DDO, DENND10, DENND10P1, DEPDC1B, DEPTOR, DGAT1, DGKH, DHRS7B, DHTKD1, DIABLO, DLC1, DMGDH, DPYD, DRP2, EFHC1,
EGR2, ERAL1, ERCC6L, ESD, ETNPPL, FAM13C, FAM185A, FASN, FBLN1, FBXO9, FECH, FKBP11, FKBP9, FLOT1, FLOT2, FOLR2, FOLR3, FTCD, FUT8, GALNT3, GBA1, GCSH, GDPD3, GHDC, GLOD4,
GLUD1, GLUD2, GNAI1, GNPAT, GOT1, GPD1, GPRC5D, GPSM2, GRHPR, GSTA1, GSTA2, GSTA3, GSTA5, GSTO1, GSTZ1, GUCY2C, HAX1, HEXD, HIBADH, HIBCH, HIF1AN, HMGCL, HNF4A, HOGA1, HPCAL1,
HPD, HPGD, HSD17B10, HVCN1, HYI, ID2, IDO1, IGF2, IL17RB, INS, IPMK, ITGB4, ITGB6, JAM3, KCTD9, KIAA1143, KIN, KLF15, KMO, KMT5C, KRIT1, LAP3, LARP4B, LGALSL, LGR5,
LIN7A, LRRC8A, LRRC8D, LYPLAL1, MAPDA, MBNL3, MCCC2, MDH1, MDH2, MEDAG, METTL26, MFSD1, MGST3, MICAL3, MOCS1, MRPL10, MRPL15, MRPL16, MRPL24, MRPL51, MRPS10, MRPS18B, MRPS30, MTHFD1, MTR,
MTUS2, MYO1A, NDRG1, NDRG2, NDUFA13, NDUFB5, NDUFS8, NFKBIZ, NGF, NID2, NNT, NPY4R, NPY4R2, NUDT7, OTUD4, PACC1, PAICS, PAK4, PBLD, PDCD4, PDXK, PES1, PFAS, PHKB, PHYHD1,
PHYHIP, PIGF, PKLR, PLA2G15, PLCL2, PNKD, PNP, PNPLA7, PPAT, PPIF, PRDX1, PRKAG3, PRPF38B, PSPH, RARA, RARS2, RCHY1, RERE, RHCG, RNF141, RNF41, ROBO3, RUFY2, RUNDC3B, SARDH,
SARS2, SAXO2, SDR16C5, SDS, SFXN1, SFXN2, SFXN3, SH3PXD2A, SHMT2, SLC10A1, SLC15A1, SLC16A13, SLC1A5, SLC22A14, SLC25A1, SLC25A13, SLC25A17, SLC30A6, SLC34A2, SLC35C1, SLC38A5, SLC39A4, SLC4A11, SLC51A, SLC5A1,
SLC5A8, SLC9A2, SMPD1, SMPD2, SNAP29, SSUH2, STRA6, STUM, SUSD2, SVIL, TAMALIN, TASOR, TAT, TDO2, TECTA, TESK2, TFB1M, TGFBR1, TIMM29, TKFC, TLL2, TMEM135, TMEM144, TMTC4, TPI1,
TPMT, TRIT1, TRPV6, TTC39A, TTLL12, TWSG1, TXNL4B, UBE2V2, UBP1, UQCC2, UQCRC2, USP12, VMP1, ZC3H7B, ZNF608, ZNFX1, ZSWIM6

Gene list: PMC6996360-HEP4-4-219-s001.xlsx-M5 JV-down-Ensembl Gene Name
Study: PMC6996360
